Organism: Homo sapiens
Source: miEAA, miRTarBase mature

microRNAs (1):
- hsa-miR-100-5p

microRNA set: HS3ST2
